GO term: dihydroorotate dehydrogenase (quinone) activity
Species: Bos taurus
Database: Gene Ontology annotations
Description: (S)-dihydroorotate + a quinone = orotate + a quinol.
Identifier: GO:0106430
Parent terms: is a dihydroorotate dehydrogenase activity; is a oxidoreductase activity, acting on the CH-CH group of donors, quinone or related compound as acceptor
Aspect: molecular function
Evidence codes: EXP inferred from experiment; IEA electronic annotation

Genes annotated directly (1):
- DHODH (dihydroorotate dehydrogenase (quinone)): enables, EXP PMID:3733756; IEA
